GO term: negative regulation of transcription of nucleolar large rRNA by RNA polymerase I
Species: Macaca mulatta
Database: Gene Ontology annotations
Description: Any process that stops, prevents or reduces the frequency, rate or extent of transcription of nuclear large rRNA transcript mediated by RNA polymerase I.
Identifier: GO:1901837
Synonyms: down regulation of transcription of nuclear large rRNA transcript from RNA polymerase I promoter; down regulation of transcription of nuclear rRNA large Pol I transcript; down-regulation of transcription of nuclear large rRNA transcript from RNA polymerase I promoter; down-regulation of transcription of nuclear rRNA large Pol I transcript; downregulation of transcription of nuclear large rRNA transcript from RNA polymerase I promoter; downregulation of transcription of nuclear rRNA large Pol I transcript
Parent terms: is a negative regulation of transcription by RNA polymerase I; is a regulation of transcription of nucleolar large rRNA by RNA polymerase I
Regulates: negatively regulates nucleolar large rRNA transcription by RNA polymerase I
Aspect: biological process
Evidence codes: IBA biological aspect of ancestor; IEA electronic annotation

Genes annotated directly (4):
- CREBBP (CREB binding protein): involved in, IEA
- NOP53 (NOP53 ribosome biogenesis factor): involved in, IEA
- MACROH2A1 (macroH2A.1 histone): involved in, IEA; IBA
- MACROH2A2 (macroH2A.2 histone): involved in, IBA; IEA
